Organism: Homo sapiens
Source: Harmonizome dataset GO Biological Process Annotations 2015
Set type: biological process

Genes (6):
USH1C CDH23 MYO7A PCDH15 USH1G CLRN1

Set: equilibrioception
The series of events required for an organism to receive an orientational stimulus, convert it to a molecular signal, and recognize and characterize the signal. Equilibrioception refers to a combination of processes by which an organism can perceive its orientation with respect to gravity. In animals, stimuli come from labyrinth system of the inner ears, monitoring the direction of motion; visual stimuli, with information on orientation and motion; pressure receptors, which tell the organism which body surfaces are in contact with the ground; and proprioceptive cues, which report which parts of the body are in motion. (Gene Ontology, GO_0050957)
Link: http://amigo.geneontology.org/amigo/term/GO:0050957
